ZNF687 (zinc finger protein 687)
Homo sapiens, ChEA3 tissue library, other lower GI

Content: genes co-expressed with the factor in samples of this tissue

Co-expressed genes (300):
PHRF1, AGRN, SUPT6H, PCNX3, SF3A1, RAVER1, HCFC1, ZC3H7B, PRRC2A, DAB2IP, BRPF3, TNRC18, ABR, PDXK, KHSRP, KMT2D, SBF1, RAPGEF1, EIF4G1, TTYH3, LASP1, NDST1, CIC, MEGF8, LRP5,
PRRC2B, PYGO2, PI4KA, RAI1, ADD1, POM121, KIF1C, INTS1, CNOT12, SREBF2, SRCAP, FLII, ALKBH5, ARID1A, ELF4, MINK1, TM9SF4, EEF2, AGPAT3, ACTG1, NCSTN, TSNARE1, REPIN1, SNRNP200, DAG1,
MLLT1, DIDO1, DHX38, DVL3, PLXNB2, NECTIN1, GBF1, ATXN2L, PIGS, LARP1, HDGF, ARHGAP35, ERBB2, ABL1, CALM3, ANKRD52, DDB1, PTPRF, ADGRB2, LRP10, PLEC, CDC42BPB, PIEZO1, STK11, ARHGEF18,
TRIM8, WWP2, RXRA, WDR1, KDM5C, BCL9L, UBA1, ILRUN, FBRS, CEP170B, MFN2, TLE3, CLPTM1, P4HB, GANAB, LDB1, GNB1, ITPR3, HNRNPL, RUSF1, GCN1, SPTAN1, SDF4, ARAP1, CHTF8,
IP6K1, LLGL1, PRPF8, TNS3, EXOC7, STK40, PHF2, JADE2, SRC, NOMO1, SCAP, PRAG1, PFN1, GSE1, TMEM94, SMG5, TMEM63B, TCAF1P1, SENP3, PXN, FOXP4, FURIN, TBC1D9B, CACNA2D2, SKI,
EFNB1, CREBBP, MYO18A, PVR, RNF44, HMGA1, MAU2, CMIP, NYAP1, NUMA1, LAMP1, CABIN1, USP19, NCOR2, NUCB1, MPRIP, MYH9, TOM1L2, PRR12, MAP4, LAMB2, PPARD, TLN1, RBM15B, BAHCC1,
LEMD2, MEIS3P2, GATAD2A, HNRNPUL2-BSCL2, MTSS2, MICALL1, RRBP1, CELSR3, AMDHD2, SEC24C, ITM2C, FBRSL1, NHSL3, UPF1, HDLBP, ACTN1, JUP, RAB11FIP3, TRRAP, DOCK6, PTTG1IP, FLCN, SSTR3, MLXIP, SIPA1L3,
ARHGEF11, KLF13, ZFPM1, AKT1, EP400, BAG6, POLR2A, HSPG2, GTPBP1, LRP1, SEPTIN9, DCAF7, MOV10, ATG2A, OGDH, NYNRIN, EMILIN1, MGRN1, U2AF2, SEC16A, UBN1, DAP, MAML1, ZER1, CSNK1G2,
NEO1, RP11-350J20.9, COPG1, QARS, AGPAT1, HIRA, RP11-45M22.4, CAMSAP3, CTDSP2, MAN2B1, USP22, MADD, ARHGEF10L, GRB2, PFKL, LDLRAP1, TMEM184B, STRN4, CCAR2, MYRF, RERE, ADGRA2, CYFIP1, SURF4, ABCA2,
PKD1, FTH1, MAP7D1, SNX33, CTSD, RP11-958N24.1, GPR142, GALNT2, NOTCH1, SELENON, WDTC1, MAST3, EPB41L1, COL4A2, FGFR4, CEBPA, INPPL1, PIK3R2, ST14, NACC2, PPP2R5D, ZFAND3, CTNNA1, MAST2, PLXNA1,
H1-10, SMCR8, THRA, TRAPPC14, FLNB, SLC45A3, TMEM164, BCOR, CHD3, CUL7, GOLGA3, FOXO6, TNS1, STK35, QRICH1, PLEKHA6, ATN1, ARF3, MMP15, DOT1L, CRAT, DVL1, PABPC1, SESN2, EPPK1,
NCS1, MUS81, MGAT4B, ZNRF2P1, GJD3, AKAP17A, CPSF1, DGKZ, APH1A, COL16A1, DENND1A, BRD2, DDX23, PLAGL2, VEGFA, EXOC3, MAPKAPK2, MYH14, CDK9, BRD1, MEF2D, PLPPR3, ACLY, DMPK, CASKIN1
